Disease: Tenorio Syndrome
Species: Rattus norvegicus
Database: Rat Genome Database disease ontology annotations
Description: A syndrome characterized by overgrowth, macrocephaly, and intellectual disability. (OMIM)
Identifier: DOID:9000905
Synonyms: OVERGROWTH, MACROCEPHALY, AND INTELLECTUAL DISABILITY SYNDROME; RNF125-RELATED CONDITION; TNORS
Parent terms: is a intellectual disability; is a syndrome; is a Macrocephaly; is a Gigantism
Evidence codes: ISO sequence orthology

Genes annotated directly (1):
- Rnf125 (ring finger protein 125): ISO from OMIM; ISO from ClinVar PMID:25196541
